Set: abnormal marginal zone b cell physiology
Species: Mus musculus (genes given as human orthologs)
Database: Harmonizome dataset MPO Gene-Phenotype Associations
Description: abnormal function of a CD23-negative, CD21-positive B cell of the marginal zone of the spleen expressing a B cell receptor usually reactive to bacterial cell wall components or senescent self components such as oxidized-LDL (Mammalian Phenotype Ontology, MP_0008193)
Link: http://www.informatics.jax.org/searches/Phat.cgi?id=MP:0008193
Set type: phenotype
Association: gene-phenotype associations from phenotyping studies of knockout mice
Measurement: association by various assays depending on phenotype

Genes (7):
- ZNF318 (zinc finger protein 318)
- FCAMR (Fc alpha and mu receptor)
- ARHGEF1 (Rho guanine nucleotide exchange factor 1)
- SH2D3C (SH2 domain containing 3C)
- SASH3 (SAM and SH3 domain containing 3)
- BCL10 (BCL10 immune signaling adaptor)
- SH3BP2 (SH3 domain binding protein 2)
